Organism: Candida parapsilosis CDC317
Source: Gene Ontology annotations
Aspect: molecular function
Evidence codes: IEA electronic annotation

Genes annotated directly: enables, IEA (5):
CPAR2_400640, CPAR2_401540, CPAR2_401550, CPAR2_600960, ECM14

GO term: metallocarboxypeptidase activity
Catalysis of the hydrolysis of a single C-terminal amino acid residue from a polypeptide chain by a mechanism in which water acts as a nucleophile, one or two metal ions hold the water molecule in place, and charged amino acid side chains are ligands for the metal ions.
Identifier: GO:0004181
Parent terms: is a carboxypeptidase activity; is a metalloexopeptidase activity
